Organism: Homo sapiens
Source: TFLink, small-scale evidence

Targets (1):
- RBP3 (retinol binding protein 3): inferred by curator [TRRUST]; PMID 29087512, 12409453

Transcription factor: ZNF239 (zinc finger protein 239)
